# QUINACRINE DIHYDROCHLORIDE

Organism: Homo sapiens
Source: DGIdb

Targets (12):
- APEX1 (apurinic/apyrimidinic endodeoxyribonuclease 1): DTC
- CYP3A4 (cytochrome P450 family 3 subfamily A member 4): DTC
- EHMT2 (euchromatic histone lysine methyltransferase 2): DTC
- HBB (hemoglobin subunit beta): DTC
- KCNH2 (potassium voltage-gated channel subfamily H member 2): DTC
- NPSR1 (neuropeptide S receptor 1): DTC
- POLB (DNA polymerase beta): DTC
- POLI (DNA polymerase iota): DTC
- POLK (DNA polymerase kappa): DTC
- RECQL (RecQ like helicase): DTC
- TP53 (tumor protein p53): DTC
- USP1 (ubiquitin specific peptidase 1): DTC
